microRNA set: GO0018105 peptidyl serine phosphorylation
Species: Rattus norvegicus
Database: miEAA, miRWalk GO mature

microRNAs (6):
rno-miR-1-3p, rno-miR-16-5p, rno-miR-24-3p, rno-miR-494-3p, rno-miR-290, rno-miR-15b-5p
